# Embryo Death

Organism: Homo sapiens
Source: DisGeNET, all sources
Class: Pathologic Function

Score 0.3 or more (7):
GRK2 SLC31A1 GPX4 LIF UBE2N PARG LCMT1

UMLS: C0752350
